Organism: Homo sapiens
Source: ChEA3 tissue library, muscle
Content: genes co-expressed with the factor in samples of this tissue

Co-expressed genes (300):
LRRC69, RP11-34P1.2, NEUROD1, RPSAP48, RP11-175B9.3, RP11-613M5.2, HSPE1P4, TMBIM4, SEC61G, AC079922.2, RPL34, RP11-452N17.1, RPL21P119, ARMCX7P, CTB-63M22.1, RPS3AP47, C2orf76, NPM1P40, RP11-157G21.2, RP11-572P18.1, RBX1, LSM5, RP11-492M23.2, RPL6P27, NDUFC2-KCTD14,
CTD-2287O16.1, ZNG1E, FGF23, RP11-692N5.2, KRTCAP2, RP11-267J23.1, RPL3P4, NACA3P, RP11-112J1.1, RPL21P4, GTF2H5, DCTN6, PSMC1P5, RP11-203F10.6, AC006445.7, RPL21P131, RP11-30K9.1, RP1-102E24.1, RP4-612B18.1, AC006386.1, AC012005.1, RP3-423B22.5, FTLP2, RPL21P10, CTD-3236F5.1,
RPS18P6, RP11-133K1.1, RPL34P27, MRPS36P1, RPLP1P11, DNAJC25-GNG10, DYNLT2B, RP11-346C16.4, RP3-406A7.3, RP11-244J10.1, CKLF, RP11-570G20.1, RPL12P15, RPS18P12, RP11-466H18.1, RP11-25I15.1, SEM1, RPL3P8, RP11-289K10.1, RP11-466F5.9, RP11-118F2.2, RPL34P31, RPL26P19, FTLP3, RPL23AP38,
AC093142.2, RPL7P24, RP11-314A20.1, RPL21P126, RP11-466F5.3, RP11-169K16.8, RPL34P18, RPL18AP3, AC092155.1, RPL37P6, COMMD6, RP11-151F5.2, RP11-389O22.4, RP11-624L12.1, RPL21P18, CRIPT, RPL5P8, CTB-88F18.3, RP3-393E18.1, RP11-77G22.2, RPL34P34, AC017079.4, RPL3P3, RP11-120J4.1, RP11-112N23.1,
RPL12P12, RPL21P7, RP11-471B18.1, RP11-543P15.1, AC017080.1, CTB-1048E9.7, RP11-458F8.3, RP11-7F17.1, RP11-383G10.3, MRPL47, RPL31P3, RP1-40G4P.1, RP5-928E24.4, RP1-249H1.3, RPL7P16, RPS19P3, RP11-16F15.2, CTC-209L16.1, RP11-214O14.1, RP1-181J22.1, RP11-247I13.3, RPL3P1, AC002075.4, RPS12P26, AC005480.1,
RP1-182O16.1, RP4-612B15.2, RPL3P7, AC004453.8, RPL34P6, RP3-476K8.4, RPL12P1, RPL12P17, RP11-48B14.1, CTC-232P5.4, RP11-26H16.1, RP11-330L19.2, RPL21P33, RPL35P9, RPS12P23, CTD-2061E19.1, RPS15AP11, RP1-228H13.1, RP11-94D20.1, SRP19, RPL19P21, RP11-496H15.2, SS18L2, RP11-9D8.1, CTD-3035D6.1,
RPS27P23, DNAJC19P9, RP11-546B8.5, RPLP1, RP11-405L18.4, RP11-10G12.1, HSPE1P3, RPL36AP40, AC092798.2, RPL31P11, RP11-336N8.3, RPS3AP49, RP11-445N18.3, EEF1A1P41, RPL18AP16, RP11-216N21.2, RP11-234A1.1, AC025750.5, RP11-560I19.2, RP11-235D19.2, RPL26L1, RPL21P120, PPIL3, RPS18P13, RPL35P4,
RP11-454H13.1, RPL21P111, RP11-296O14.1, AC090602.2, VCF2, RPS4XP22, RP11-416H1.1, RP11-20O24.1, ZBTB8OSP2, RP11-179H18.5, RP11-159H3.1, PTS, RP4-800G7.1, RPL26P37, TSLIG1, RPS19, TECRP1, RP11-134E15.2, RP11-220D10.1, RPL15P3, RPL15P2, LSM8, RPL21P11, AC111155.1, RP11-587D21.1,
RP11-83M16.3, CSTA, SLIRP, NACA2, SC22CB-1E7.1, RPL35AP33, AP000281.1, AC009474.2, RP13-235E23.1, EEF1E1, MED31, RPS26P31, AP000797.1, POLR2K, LSM3, RPL7P51, EXOSC1, OR7E28P, SNRPFP1, FAM133DP, AC104843.3, AC005262.4, NOP10, RPL21P104, DGUOK,
RPL21P122, AC096649.1, RP11-85G20.2, RP11-353H3.1, RPS3AP5, RP11-347C18.1, RP11-106M7.4, AC009414.1, AC016739.2, RP11-864N7.2, PIERCE2, COX6B1P4, RPL17P51, ALG5, RBIS, RPL32P26, ENY2, TMEM60, TRMT112, AC020983.5, RP11-400K9.1, RPS27AP3, RPL31P7, AC008753.3, RP11-555K12.1,
CENPS-CORT, FRG1BP, RPL7P58, RPL3P6, RP11-134K1.2, CTD-2510F5.6, RPL21P75, RPS15AP24, RPL21P5, RPS3P6, RPLP1P6, RP11-100N21.1, TMSB4XP4, RPL34P1, RPL7P61, IFT25, AC144530.1, CTD-2014B16.2, RP1-140J1.4, RPP21, RPL7P12, RP11-139K1.2, RPL17P22, RP4-796I17.5, RP11-569A2.2,
RP11-586D5.3, TRAPPC2B, RP3-522P13.1, RPL21P44, RP11-365F18.1, RP11-461G12.2, RPL12P10, RP11-849F2.10, RPL21P41, PRRG3, RPL31P49, RPL9P2, RPS12, RP11-305M3.2, OSTCP1, RPS14, DUSP11, RPL31, DPY30, RPL15P20, RP11-613F7.1, CTD-2301A4.3, RPS13, RPL34P26, RP11-302I18.1

Transcription factor: NEUROD2 (neuronal differentiation 2)
